Organism: Mus musculus
Source: MSigDB 2026.2.Mm, Mammalian Phenotype Ontology

Members (6):
Mocs2 Slc7a9 Clcn5 Whamm Slc3a1 Mocs1

Gene set: MP_CYSTINURIA
excretion of excessive amounts of cystine in the urine
Exact source: MP:0020400
